Organism: Homo sapiens
Source: miEAA, GO Annotations indirect mature

microRNAs (100):
hsa-let-7b-5p, hsa-miR-1-3p, hsa-miR-106b-5p, hsa-miR-107, hsa-miR-1207-3p, hsa-miR-122b-3p, hsa-miR-1233-5p, hsa-miR-124-3p, hsa-miR-125b-5p, hsa-miR-133a-3p, hsa-miR-133b, hsa-miR-137-3p, hsa-miR-148a-3p, hsa-miR-149-5p, hsa-miR-152-3p, hsa-miR-1537-5p, hsa-miR-16-5p, hsa-miR-17-3p, hsa-miR-181a-5p, hsa-miR-185-3p, hsa-miR-185-5p, hsa-miR-186-5p, hsa-miR-1908-5p, hsa-miR-195-5p, hsa-miR-203a-3p,
hsa-miR-204-5p, hsa-miR-206, hsa-miR-20a-3p, hsa-miR-21-3p, hsa-miR-216a-5p, hsa-miR-218-5p, hsa-miR-221-5p, hsa-miR-224-5p, hsa-miR-26a-5p, hsa-miR-29a-3p, hsa-miR-29b-3p, hsa-miR-29c-3p, hsa-miR-30a-5p, hsa-miR-30c-5p, hsa-miR-3173-3p, hsa-miR-3184-5p, hsa-miR-320a-3p, hsa-miR-330-3p, hsa-miR-335-5p, hsa-miR-338-3p, hsa-miR-338-5p, hsa-miR-342-3p, hsa-miR-3621, hsa-miR-3622b-5p, hsa-miR-375-3p,
hsa-miR-3914, hsa-miR-423-5p, hsa-miR-4300, hsa-miR-4418, hsa-miR-4492, hsa-miR-4498, hsa-miR-4508, hsa-miR-4511, hsa-miR-455-3p, hsa-miR-4695-5p, hsa-miR-4718, hsa-miR-4720-5p, hsa-miR-4723-5p, hsa-miR-4779, hsa-miR-4781-5p, hsa-miR-4799-3p, hsa-miR-484, hsa-miR-4999-5p, hsa-miR-5001-5p, hsa-miR-5008-5p, hsa-miR-509-3-5p, hsa-miR-509-5p, hsa-miR-548b-3p, hsa-miR-5588-5p, hsa-miR-5591-5p,
hsa-miR-5698, hsa-miR-583, hsa-miR-608, hsa-miR-6090, hsa-miR-663a, hsa-miR-6726-5p, hsa-miR-6778-5p, hsa-miR-6787-5p, hsa-miR-6802-5p, hsa-miR-6815-5p, hsa-miR-6825-5p, hsa-miR-6827-5p, hsa-miR-6865-5p, hsa-miR-6870-5p, hsa-miR-6891-5p, hsa-miR-7106-5p, hsa-miR-7111-5p, hsa-miR-744-5p, hsa-miR-762, hsa-miR-765, hsa-miR-7854-3p, hsa-miR-8073, hsa-miR-9-5p, hsa-miR-920, hsa-miR-93-3p

microRNA set: neuropilin signaling pathway (GO:0038189)
